GO term: anaerobic respiration
Species: Pseudomonas aeruginosa PAO1
Database: Gene Ontology annotations
Description: The enzymatic release of energy from inorganic and organic compounds (especially carbohydrates and fats) which uses compounds other than oxygen (e.g. nitrate, sulfate) as the terminal electron acceptor.
Identifier: GO:0009061
Parent terms: is a cellular respiration
Child terms with annotated genes: anaerobic electron transport chain (5)
Aspect: biological process
Evidence codes: IBA biological aspect of ancestor; IEA electronic annotation; IMP mutant phenotype; ISS sequence or structural similarity

Genes annotated directly (5):
- acnA (aconitate hydratase): involved in, ISS PMID:12486059
- fdnG (formate dehydrogenase-O major subunit): involved in, IBA; IEA
- napB (cytochrome C protein NapB): involved in, IEA; IBA
- napC (cytochrome C protein NapC): involved in, IEA
- PA0510 (uroporphyrin-III C-methyltransferase): involved in, IMP PMID:8982003

Genes annotated directly: involved in, IBA (4):
- fdnH (nitrate-inducible formate dehydrogenase subunit beta)
- fdnI (nitrate-inducible formate dehydrogenase subunit gamma)
- PA2298 (oxidoreductase)
- sdhA (succinate dehydrogenase flavoprotein subunit)

Further genes annotated to more specific terms (4):
- ccpA
- narG (respiratory nitrate reductase subunit alpha)
- narH (respiratory nitrate reductase subunit beta)
- narI (respiratory nitrate reductase subunit gamma)
